microRNA set: smooth muscle cell differentiation (GO:0051145)
Species: Mus musculus
Database: miEAA, GO Annotations indirect mature

microRNAs (54):
mmu-miR-106a-5p, mmu-miR-106b-5p, mmu-miR-10a-5p, mmu-miR-10b-5p, mmu-miR-1192, mmu-miR-1199-5p, mmu-miR-124-3p, mmu-miR-1264-3p, mmu-miR-137-3p, mmu-miR-153-3p, mmu-miR-17-5p, mmu-miR-181a-5p, mmu-miR-185-5p, mmu-miR-1943-5p, mmu-miR-19b-3p, mmu-miR-1a-3p, mmu-miR-200a-3p, mmu-miR-203-5p, mmu-miR-20a-5p, mmu-miR-20b-5p, mmu-miR-223-3p, mmu-miR-24-3p, mmu-miR-26a-5p, mmu-miR-27b-3p, mmu-miR-298-5p,
mmu-miR-301b-3p, mmu-miR-3095-3p, mmu-miR-31-5p, mmu-miR-324-3p, mmu-miR-327, mmu-miR-339-5p, mmu-miR-340-5p, mmu-miR-3473a, mmu-miR-3572-3p, mmu-miR-363-3p, mmu-miR-431-5p, mmu-miR-434-3p, mmu-miR-466l-3p, mmu-miR-495-3p, mmu-miR-5101, mmu-miR-665-3p, mmu-miR-669e-5p, mmu-miR-680, mmu-miR-686, mmu-miR-690, mmu-miR-694, mmu-miR-706, mmu-miR-709, mmu-miR-7b-5p, mmu-miR-876-5p,
mmu-miR-882, mmu-miR-9-5p, mmu-miR-92a-3p, mmu-miR-93-5p
